Organism: Caenorhabditis elegans
Source: WormBase anatomy annotations

Genes expressed here (35):
- mig-15 (Serine/threonine-protein kinase mig-15): uncertain, WBPaper00032247
- apr-1 (Adenomatous polyposis coli protein;Adenomatous polyposis coli protein-related protein 1): WBPaper00003991
- mab-5 (Homeobox protein mab-5): uncertain, WBPaper00001639
- unc-73 (CRAL-TRIO domain-containing protein;DH domain-containing protein;Rho guanine nucleotide exchange factor 26;Triple functional domain protein): WBPaper00003027; WBPaper00026785
- lpr-1 (Lipocalin domain-containing protein;Lipocln_cytosolic_FA-bd_dom domain-containing protein): WBPaper00032973
- wrt-8 (Warthog protein 8 N-product): WBPaper00003717
- unc-83 (KASH domain-containing protein;Nuclear migration protein unc-83): WBPaper00005053
- vab-15 (Homeobox protein vab-15): WBPaper00004685
- mel-11 (cGMP-dependent protein kinase interacting domain-containing protein): WBPaper00003517
- dre-1 (F-box domain-containing protein;F-box protein dre-1): WBPaper00029151
- ets-4 (Transcription factor ets-4): WBPaper00004512
- ceh-20 (Homeobox protein ceh-20): WBPaper00025016
- lin-14 (Protein lin-14): WBPaper00001137; WBPaper00001468
- egl-18 (Putative transcription factor egl-18): WBPaper00006429
- dpy-7 (Cuticle collagen dpy-7): WBPaper00002736
- lin-39 (Homeobox protein lin-39): WBPaper00027035; WBPaper00027690
- hbl-1 (C2H2-type domain-containing protein;Hunchback-like protein): WBPaper00003392; WBPaper00005909
- dpy-19 (C-mannosyltransferase dpy-19): WBPaper00004437
- hlh-3 (Helix-loop-helix protein 3): WBPaper00031977
- cul-2 (Cullin-2): WBPaper00003829
- nhr-40 (Nuclear hormone receptor family member nhr-40): WBPaper00028428
- pax-3 (Paired box protein 3 homolog): WBPaper00049356
- cye-1 (G1/S-specific cyclin-E): WBPaper00005708
- let-502 (Rho-associated protein kinase let-502): WBPaper00003517
- let-70 (Ubiquitin-conjugating enzyme E2 2): WBPaper00002501
- plx-1 (Sema domain-containing protein): WBPaper00005257
- unc-40 (Netrin receptor unc-40): WBPaper00002571
- unc-6 (Netrin unc-6): WBPaper00002378; WBPaper00036072
- daf-12 (Nuclear hormone receptor HR3;Nuclear hormone receptor family member daf-12): WBPaper00004181
- psa-3 (Transcriptional coregulator psa-3): WBPaper00027741
- qua-1 (Protein qua-1): WBPaper00027129
- ref-2 (Zinc finger transcription factor ref-2): WBPaper00005355; WBPaper00029055; WBPaper00042262 | uncertain, WBPaper00033076
- nhr-25 (Nuclear hormone receptor family member nhr-25): WBPaper00004124
- daf-3 (Smad protein daf-3): WBPaper00002915
- elt-3 (Transcription factor elt-3): WBPaper00003515

Structure: P5
The fifth (count from anterior-most) of twelve postembryonic blast cells for ventral cord motorneurons, ventral hypodermis, vulva, male preanal ganglion; ventral hypodermis in L1.
Identifier: WBbt:0006774
Parent terms: is a ventral cord blast cell
